# Triangular epiphysis of the proximal phalanx of the 2nd finger

Organism: Homo sapiens
Source: Human Phenotype Ontology gene annotations

Genes with this phenotype in their diseases (1):
- GDF5 (growth differentiation factor 5): brachydactyly type C (OMIM:113100, 2/3)

Identifier: HP:0009534
Synonyms: Triangular end part of innermost long bone of index finger; Triangular epiphysis of proximal index finger phalanx
Parent terms: is a Triangular epiphyses of the 2nd finger; is a Abnormality of the epiphysis of the proximal phalanx of the 2nd finger; is a Triangular epiphyses of the proximal phalanges of the hand
